SIX5 (SIX homeobox 5) (part 2 of 3)
Homo sapiens, GTRD 20.06

Method: at least one ChIP-seq meta-cluster of the factor in the promoter, -1000 to +100 bp from the transcription start site

Bound genes, continued:
ENSG00000266441, ENSG00000266824, ENSG00000266904, ENSG00000266929, ENSG00000266933, ENSG00000266969, ENSG00000267001, ENSG00000267002, ENSG00000267022, ENSG00000267059, ENSG00000267120, ENSG00000267140, ENSG00000267144, ENSG00000267173, ENSG00000267188, ENSG00000267191, ENSG00000267261, ENSG00000267265, ENSG00000267278, ENSG00000267282, ENSG00000267314, ENSG00000267334, ENSG00000267340, ENSG00000267360, ENSG00000267395,
ENSG00000267404, ENSG00000267416, ENSG00000267422, ENSG00000267477, ENSG00000267532, ENSG00000267581, ENSG00000267676, ENSG00000267699, ENSG00000267740, ENSG00000267751, ENSG00000267858, ENSG00000267905, ENSG00000267986, ENSG00000268061, ENSG00000268107, ENSG00000268133, ENSG00000268163, ENSG00000268173, ENSG00000268186, ENSG00000268230, ENSG00000268266, ENSG00000268267, ENSG00000268364, ENSG00000268400, ENSG00000268581,
ENSG00000268643, ENSG00000268750, ENSG00000268790, ENSG00000268858, ENSG00000268870, ENSG00000269019, ENSG00000269026, ENSG00000269038, ENSG00000269054, ENSG00000269145, ENSG00000269243, ENSG00000269307, ENSG00000269388, ENSG00000269403, ENSG00000269473, ENSG00000269476, ENSG00000269533, ENSG00000269590, ENSG00000269749, ENSG00000269859, ENSG00000269921, ENSG00000269968, ENSG00000270024, ENSG00000270084, ENSG00000270177,
ENSG00000270316, ENSG00000270344, ENSG00000270604, ENSG00000270876, ENSG00000271040, ENSG00000271099, ENSG00000271220, ENSG00000271335, ENSG00000271380, ENSG00000271418, ENSG00000271443, ENSG00000271538, ENSG00000271576, ENSG00000271629, ENSG00000271741, ENSG00000271784, ENSG00000271853, ENSG00000271855, ENSG00000271888, ENSG00000271918, ENSG00000271991, ENSG00000272057, ENSG00000272104, ENSG00000272146, ENSG00000272172,
ENSG00000272192, ENSG00000272195, ENSG00000272205, ENSG00000272273, ENSG00000272277, ENSG00000272459, ENSG00000272523, ENSG00000272524, ENSG00000272525, ENSG00000272556, ENSG00000272617, ENSG00000272645, ENSG00000272647, ENSG00000272662, ENSG00000272663, ENSG00000272677, ENSG00000272721, ENSG00000272741, ENSG00000272752, ENSG00000272772, ENSG00000272822, ENSG00000272869, ENSG00000272916, ENSG00000272921, ENSG00000272933,
ENSG00000272980, ENSG00000272994, ENSG00000273004, ENSG00000273106, ENSG00000273154, ENSG00000273155, ENSG00000273184, ENSG00000273189, ENSG00000273249, ENSG00000273269, ENSG00000273270, ENSG00000273299, ENSG00000273345, ENSG00000273432, ENSG00000273571, ENSG00000273596, ENSG00000273674, ENSG00000273734, ENSG00000274086, ENSG00000274114, ENSG00000274212, ENSG00000274259, ENSG00000274322, ENSG00000274381, ENSG00000274430,
ENSG00000274760, ENSG00000274884, ENSG00000274922, ENSG00000275198, ENSG00000275294, ENSG00000275645, ENSG00000275646, ENSG00000275674, ENSG00000276019, ENSG00000276784, ENSG00000276805, ENSG00000276991, ENSG00000277108, ENSG00000277142, ENSG00000277524, ENSG00000277599, ENSG00000277602, ENSG00000277782, ENSG00000278013, ENSG00000278050, ENSG00000278144, ENSG00000278773, ENSG00000278863, ENSG00000278922, ENSG00000278952,
ENSG00000278991, ENSG00000279032, ENSG00000279095, ENSG00000279140, ENSG00000279212, ENSG00000279257, ENSG00000279259, ENSG00000279306, ENSG00000279329, ENSG00000279362, ENSG00000279407, ENSG00000279422, ENSG00000279433, ENSG00000279491, ENSG00000279539, ENSG00000279601, ENSG00000279613, ENSG00000279620, ENSG00000279691, ENSG00000279696, ENSG00000279752, ENSG00000279753, ENSG00000279775, ENSG00000279799, ENSG00000279809,
ENSG00000279865, ENSG00000279879, ENSG00000279901, ENSG00000279988, ENSG00000280046, ENSG00000280129, ENSG00000280205, ENSG00000280225, ENSG00000280233, ENSG00000280277, ENSG00000280280, ENSG00000280331, ENSG00000280426, ENSG00000280440, ENSG00000280554, ENSG00000280671, ENSG00000280890, ENSG00000280893, ENSG00000280987, ENSG00000281010, ENSG00000281126, ENSG00000281311, ENSG00000281501, ENSG00000282278, ENSG00000282682,
ENSG00000282827, ENSG00000282836, ENSG00000282840, ENSG00000282870, ENSG00000283142, ENSG00000283189, ENSG00000283208, ENSG00000283253, ENSG00000283321, ENSG00000283352, ENSG00000283515, ENSG00000283549, ENSG00000283563, ENSG00000283590, ENSG00000283635, ENTPD1-AS1, ENTPD3-AS1, ENTPD5, ENTPD6, ENTR1, ENTREP3, ENY2, EOLA1, EOLA1-DT, EOLA2,
EOLA2-DT, EP400, EPB41L2, EPC1, EPC1-AS1, EPC2, EPCIP-AS1, EPG5, EPHA2, EPM2AIP1, EPN1, EPOR, EPRS1, EPS15, EPS8L1, ERAL1, ERAP1, ERBB2, ERC1, ERC2, ERCC1, ERCC3, ERCC4, ERCC5, ERCC6L2,
ERCC6L2-AS1, ERCC8, ERF, ERG28, ERGIC1, ERGIC2, ERGIC3, ERH, ERI1, ERI2, ERI3, ERICH3, ERICH6, ERICH6-AS1, ERLEC1, ERLIN1, ERLIN2, ERMAP, ERMARD, ERMN, ERMP1, ERN1, ERO1B, ERP29, ERP44,
ERV3-1, ERVK3-1, ESCO2, ESF1, ESPL1, ESR2, ESRRA, ESS2, ESYT1, ESYT2, ETAA1, ETF1, ETFA, ETFBKMT, ETFDH, ETFRF1, ETV2, ETV3, ETV4, ETV6, EVI5L, EWSR1, EXD2, EXD3, EXO1,
EXOC1, EXOC2, EXOC3, EXOC4, EXOC5, EXOC6B, EXOC7, EXOC8, EXOSC1, EXOSC10, EXOSC2, EXOSC3, EXOSC4, EXOSC5, EXOSC6, EXOSC7, EXOSC8, EXOSC9, EXPH5, EXTL2, EYA3, EZH1, EZH2, F11-AS1, F12,
F8, FAAP100, FAAP24, FABP5P3, FABP5P5, FADD, FADS1, FADS2, FAF1, FAF2, FAHD1, FAHD2A, FALEC, FAM110A, FAM111B, FAM114A2, FAM117A, FAM120AOS, FAM120B, FAM120C, FAM131A, FAM133B, FAM135A, FAM13A, FAM13B,
FAM149B1, FAM156A, FAM161A, FAM161B, FAM162A, FAM163B, FAM168A, FAM168B, FAM174A, FAM174A-DT, FAM174C, FAM184A, FAM185A, FAM186B, FAM187A, FAM193A, FAM193B, FAM199X, FAM204A, FAM20B, FAM216A, FAM21EP, FAM222A, FAM222B, FAM227A,
FAM227B, FAM228B, FAM229B, FAM234A, FAM234B, FAM24B, FAM32A, FAM3C, FAM43A, FAM50B, FAM76A, FAM76B, FAM81A, FAM86JP, FAM8A1, FAN1, FANCA, FANCB, FANCD2, FANCG, FANCI, FANCM, FANK1, FARP2, FARS2,
FARSA, FARSB, FASN, FASTK, FASTKD1, FASTKD2, FASTKD3, FASTKD4, FASTKD5, FAU, FBF1, FBH1, FBLN1, FBRS, FBXL12, FBXL13, FBXL14, FBXL18, FBXL19, FBXL19-AS1, FBXL20, FBXL3, FBXL5, FBXL6, FBXL8,
FBXL9P, FBXO11, FBXO15, FBXO17, FBXO21, FBXO22, FBXO24, FBXO28, FBXO31, FBXO33, FBXO34, FBXO34-AS1, FBXO36, FBXO38, FBXO4, FBXO42, FBXO45, FBXO46, FBXO48, FBXO7, FBXO8, FBXO9, FBXW11, FBXW2, FBXW5,
FBXW7, FBXW8, FBXW9, FCF1, FCHSD2, FCMR, FCRL2, FCSK, FDFT1, FDPS, FDX2, FDXACB1, FDXR, FEM1A, FEM1B, FEN1, FER, FERMT3, FERRY3, FGD6, FGF11, FGF14-AS2, FGF14-IT1, FGF20, FGF23,
FGFR1, FGFR2, FGFR4, FGL1, FH, FHAD1, FHIP1B, FHIP2B, FHIT, FHL1P1, FIBP, FIG4, FIGNL1, FIP1L1, FIRRM, FIS1, FITM2, FIZ1, FKBP14, FKBP15, FKBP1A, FKBP1B, FKBP2, FKBP3, FKBP4,
FKBP7, FKBPL, FKTN, FKTN-AS1, FLAD1, FLCN, FLI1, FLII, FLJ30679, FLJ38576, FLNA, FLNC-AS1, FLOT1, FLT3LG, FLYWCH2, FMC1, FMC1-LUC7L2, FMNL2, FMNL3, FMO5, FMR1, FMR1-AS1, FN3K, FN3KRP, FNDC11,
FNDC3A, FNDC3B, FNTA, FNTB, FO704657.1, FOS, FOSL1, FOSL2, FOXA2, FOXA3, FOXJ1, FOXJ3, FOXK1, FOXK2, FOXL1, FOXN3, FOXO3, FOXO4, FOXO6-AS1, FOXRED1, FOXRED2, FPGT, FPGT-TNNI3K, FRA10AC1, FRAT1,
FRAT2, FRG1, FRG1-DT, FRG1CP, FRG1HP, FRMD4B, FRMD6, FRRS1, FRS2, FRS3, FRYL, FSAF1, FSCN1, FSD1, FSIP1, FSTL3, FTCD, FTH1, FTL, FTO, FTSJ1, FTSJ3, FUBP3, FUNDC1, FUNDC2,
FURIN, FUS, FUZ, FXR1, FXYD5, FYCO1, FYRD1, FYTTD1, FZD1, FZR1, G3BP2, G6PC3, G6PD, GAA, GAB1, GABARAP, GABPA, GABPB1, GABPB2, GABRB3, GADD45A, GADD45GIP1, GAK, GAL3ST1, GALC,
GALE, GALK2, GALM, GALNS, GALNT10, GALNT11, GALNT4, GALT, GAN, GANAB, GANC, GAPDH, GAPVD1, GAR1, GAR1-DT, GARIN5A, GARNL3, GARS1, GART, GAS5, GATAD1, GATB, GATC, GATD1, GATD1-DT,
GATM, GBA1, GBA1LP, GBA2, GBF1, GCC1, GCC2, GCDH, GCFC2, GCLC, GCN1, GCNT3, GCSAM, GDAP1, GDAP2, GDF15, GDF5, GDF9, GDI2, GDPGP1, GEMIN2, GEMIN5, GEMIN6, GEMIN7, GEMIN8,
GEN1, GET1, GET3, GET4, GFER, GFI1B, GFM1, GFM2, GFOD2, GFOD3P, GFUS, GGA1, GGA3, GGACT, GGCT, GGCX, GGH, GGNBP2, GGPS1, GHET1, GHITM, GID4, GID8, GIHCG, GIMAP1,
GIMAP1-GIMAP5, GIN1, GINS1, GINS3, GIPC1, GIRGL, GIT2, GK5, GLB1L, GLCE, GLDC, GLE1, GLG1, GLI1, GLI4, GLIPR1, GLIS3, GLMP, GLO1, GLOD4, GLRX2, GLRX3, GLRX5, GLS, GLT8D1,
GLT8D2, GLTC1, GLTP, GLUD1P2, GLUD1P3, GLYCTK, GLYR1, GMCL1, GMEB2, GMFB, GMPPA, GMPPB, GMPR2, GNA12, GNA13, GNA15-DT, GNAI2, GNAI3, GNAS, GNB1, GNB1-DT, GNB1L, GNB2, GNE, GNG2,
GNG3, GNL1, GNL2, GNL3, GNL3L, GNPAT, GNPTG, GNRHR2, GOLGA1, GOLGA2, GOLGA3, GOLGA4, GOLGA7, GOLGA8A, GOLGA8B, GOLGB1, GOLPH3L, GOLT1B, GON4L, GON7, GOPC, GORAB-AS1, GORASP1, GORASP2, GOSR1,
GOSR2, GOT1, GOT1-DT, GOT2, GPAA1, GPALPP1, GPAM, GPANK1, GPAT4, GPATCH2, GPATCH3, GPATCH4, GPATCH8, GPBP1, GPBP1L1, GPCPD1, GPD1L, GPD2, GPHN, GPHRA, GPHRB, GPI, GPKOW, GPM6A, GPN1,
GPN3, GPR107, GPR108, GPR132, GPR137, GPR137C, GPR146, GPR155, GPR160, GPR18, GPR89P, GPRASP3, GPS1, GPS2, GPSM2, GPSM3, GPT, GPT2, GPX8, GRAMD1A, GRAMD1B, GRB2, GRID2, GRIPAP1, GRK4,
GRK5, GRK6, GRN, GRPEL2, GRWD1, GSE1, GSK3A, GSK3B, GSK3B-DT, GSKIP, GSPT1, GSTA4, GSTCD, GSTO2, GSTZ1, GTF2A1, GTF2A1-AS1, GTF2A2, GTF2B, GTF2E1, GTF2E2, GTF2F1, GTF2F2, GTF2H1, GTF2H2C,
GTF2H3, GTF2H4, GTF2H5, GTF2I, GTF2IP12, GTF2IP4, GTF2IRD1P1, GTF3C1, GTF3C2, GTF3C2-AS2, GTF3C3, GTF3C5, GTF3C6, GTPBP2, GTPBP3, GTPBP4, GTPBP6, GTPBP8, GTSE1, GTSE1-DT, GUCD1, GUF1, GUK1, GUSB, GUSBP1,
GUSBP11, GUSBP5, GVQW3, GXYLT1, GYS1, GZF1, H1-2, H1-4, H2AC10P, H2AC15, H2AC16, H2AC17, H2AC20, H2AC21, H2AC4, H2AC8, H2AJ, H2AL3, H2AX, H2AZ1, H2AZ2-DT, H2BC10, H2BC15, H2BC16P, H2BC18,
H2BC21, H2BC26, H2BC5, H2BC8, H3-3B, H3C12, H4C16, H4C3, H4C4, H4C5, H4C8, HACD2, HACE1, HACL1, HACL2, HADH, HADHA, HADHB, HAGH, HAP1, HARBI1, HARS1, HARS2, HAS2, HASPIN,
HAUS1, HAUS2, HAUS3, HAUS4, HAUS5, HAUS5-DT, HAUS6, HAUS7, HAUS8, HAVCR2, HAX1, HBP1, HBS1L, HCCS, HCCS-DT, HCFC1, HCFC1R1, HCFC2, HCG18, HCG20, HCG25, HDAC1, HDAC2, HDAC3, HDAC4,
HDAC4-AS1, HDAC6, HDAC7, HDAC8, HDDC3, HDGF, HDGFL2, HDHD2, HDHD5, HDHD5-AS1, HDLBP, HEATR1, HEATR5A, HEATR5A-DT, HEATR6, HEBP2, HECTD2, HECTD3, HECTD4, HELB, HELQ, HEMK1, HENMT1, HERC3, HERC4,
HERPUD2, HERPUD2-AS1, HES1, HES4, HEXA, HEXA-AS1, HEXD, HEXIM1, HEXIM2, HGH1, HGS, HHEX, HIBCH, HIF1AN, HIGD2A, HIGD2B, HIKESHI, HILPDA, HILPDA-AS1, HINT3, HIPK1, HIPK1-AS1, HIPK2, HIPK3, HIRA,
HIRIP3, HIVEP1, HLA-DMA, HLA-DOA, HLA-DPA1, HLA-E, HM13, HM13-AS1, HMBOX1, HMG20A, HMGB1, HMGB2, HMGB3P22, HMGB3P27, HMGCL, HMGCR, HMGN1, HMGXB3, HMGXB4, HMHB1, HMOX2, HMX3, HNF4A, HNRNPA1, HNRNPA2B1,
HNRNPAB, HNRNPC, HNRNPD, HNRNPF, HNRNPH1, HNRNPK, HNRNPL, HNRNPLL, HNRNPR, HNRNPU, HNRNPUL1, HOMER2, HOMER3, HOOK2, HOOK3, HOXA6, HOXB4, HOXB5, HOXB9, HP1BP3, HPF1, HPS1, HPS4, HPS5, HPS6,
HPX, HRAS, HROB, HS2ST1, HSBP1, HSBP1L1, HSCB, HSD11B1L, HSD17B14, HSD17B4, HSD17B6, HSDL1, HSDL2, HSF1, HSF2BP, HSP90AA1, HSP90AB1, HSP90B1, HSPA13, HSPA14, HSPA1A, HSPA1B, HSPA1L, HSPA5, HSPA5-DT,
HSPA6, HSPA8, HSPA9, HSPB6, HSPB9, HSPBP1, HSPD1, HSPE1, HSPE1-MOB4, HSPH1, HTD2, HTR4, HTRA2, HTT, HTT-AS, HUS1, HUWE1, HYAL2, HYAL3, HYCC2, HYOU1, IARS1, IBA57, IBA57-DT, IBTK,
ICAM4, ICE1, ICE2, ICMT, ICMT-DT, ID2, ID2-AS1, ID3, IDH1, IDH3B, IDI1, IER2, IER3, IER5, IFFO1, IFI27L1, IFI35, IFITM1, IFNW1, IFRD1, IFRD2, IFT122, IFT172, IFT20, IFT22,
IFT25, IFT38, IFT46, IFT52, IFT56, IFT70A, IFT70B, IFT74, IFT74-AS1, IFT80, IFT81, IFTAP, IGF2BP3, IGF2R, IGHMBP2, IGHV3-79, IGSF3, IGSF9, IK, IKBKB-DT, IKBKG, IKZF4, IKZF5, IL12RB1, IL13RA1,
IL23A, IL23R, IL4I1, IL5, IL5RA, IL6, IL6ST, IL6ST-DT, ILF2, ILF3, ILF3-DT, ILK, ILKAP, ILRUN, IMMT, IMP3, IMP4, IMPA1, IMPACT, IMPDH2, INAFM1, INAVA, INCENP, ING1, ING3,
ING4, ING5, INHBE, INIP, INKA2, INO80, INO80B, INO80B-WBP1, INO80C, INO80E, INPP5B, INPP5D, INPP5K, INPPL1, INSIG1, INSIG1-DT, INSIG2, INSR, INTS1, INTS10, INTS11, INTS12, INTS14, INTS15, INTS2,
INTS3, INTS4, INTS5, INTS6, INTS6-AS1, INTS6L, INTS9, INVS, IP6K1, IPMK, IPO11, IPO13, IPO4, IPO7, IPO8, IPO9, IPO9-AS1, IPPK, IQANK1, IQCC, IQCE, IQCH, IQCK, IQGAP1, IQGAP3,
IQSEC1, IQSEC2, IRAG1-AS1, IRAK1BP1, IRAK4, IREB2, IRF2, IRF2-DT, IRF2BP1, IRF2BPL, IRF3, IRF6, IRF9, IRGQ, ISCA1, ISCA2, ISCU, ISG15, ISG20, ISG20L2, ISLR2, ISM2, IST1, ISY1, ISY1-RAB43,
ITCH, ITFG1, ITFG2, ITFG2-AS1, ITGA2B, ITGA3, ITGA7, ITGAE, ITGAV, ITGB1, ITGB1-DT, ITGB2, ITGB3BP, ITGB5, ITIH1, ITK, ITM2A, ITPA, ITPR1, ITPR1-DT, ITPRIPL2, ITSN1, IVNS1ABP, IWS1, IZUMO1,
IZUMO4, JADE1, JADE2, JAGN1, JAK3, JARID2, JARID2-AS1, JMJD1C, JMJD4, JMJD6, JMJD8, JOSD2, JPT2, JPX, JRK, JRKL, JSRP1, JTB, JTB-DT, JUND, KANSL1, KANSL1L, KANSL3, KARS1, KAT14,
KAT2A, KAT2B, KAT5, KAT6A, KAT6B, KAT7, KAT8, KATNAL1, KATNB1, KATNBL1, KATNIP, KBTBD12, KBTBD4, KBTBD6, KBTBD6-DT, KBTBD7, KBTBD8, KCNAB2, KCNC3, KCNIP2-AS1, KCNK1, KCNN3, KCTD10, KCTD11, KCTD15,
KCTD16, KCTD17, KCTD18, KCTD2, KCTD20, KCTD21, KCTD21-AS1, KCTD5, KCTD7, KCTD9, KDELR1, KDELR2, KDM1A, KDM1B, KDM2A, KDM3A, KDM3B, KDM4C, KDM4D, KDM5A, KDM5B, KDM5C, KDM8, KEAP1, KGD4,
KHDC4, KHDRBS1, KHK, KHSRP, KIAA0232, KIAA0319L, KIAA0586, KIAA0753, KIAA0825, KIAA1143, KIAA1191, KIAA1328, KIAA1586, KIAA1958, KIAA2013, KICS2, KIF13B, KIF15, KIF18A, KIF18B, KIF1B, KIF20A, KIF20B, KIF22, KIF23,
KIF23-AS1, KIF2A, KIF2C, KIF3B, KIF3C, KIF4A, KIF5B, KIF5C, KIF6, KIF9, KIFAP3, KIFBP, KIFC1, KIFC2, KLC1, KLC4, KLF13, KLF6, KLHDC10, KLHDC2, KLHDC3, KLHDC4, KLHDC9, KLHL11, KLHL12,
KLHL18, KLHL20, KLHL24, KLHL26, KLHL28, KLHL42, KLHL7, KLHL8, KLHL9, KLK2, KLRG1, KMT2A, KMT2B, KMT2C, KMT2D, KMT2E, KMT5A, KNL1, KNOP1, KNSTRN, KNTC1, KPNA1, KPNA2, KPNA3, KPNA4,
KPNA6, KPNB1, KPNB1-DT, KPTN, KRABD2, KRABD3, KRABD4, KRIT1, KRR1, KRT10, KRT10-AS1, KRT18, KRT18P51, KRT7, KRT8, KRTCAP2, KSR1, KTI12, KTN1, KXD1, KYAT1, KYNU, L2HGDH, L3MBTL1, L3MBTL2,
LACTB, LACTB2, LACTB2-AS1, LAGE3, LAMA3, LAMB2, LAMP1, LAMP3, LAMTOR1, LAMTOR2, LAMTOR3, LAMTOR4, LAMTOR5, LAMTOR5-AS1, LANCL1, LANCL2, LARGE1, LARGE2, LARP1, LARP4, LARP4B, LARP7, LARS1, LARS2, LAS1L,
LATS1, LBH, LBHD1, LCA5, LCA5L, LCAT, LCDR, LCLAT1, LCMT1, LCMT1-AS1, LCOR, LCORL, LCP1, LDAH, LDB1, LDHA, LDHB, LEMD1, LEMD2, LEMD3, LENG1, LENG8, LENG8-AS1, LEO1, LEPR,
LEPROT, LETM1, LETMD1, LGALS8, LGMN, LHPP, LHX6, LIAS, LIAT1, LIG1, LIG3, LIG4, LIMA1, LIMD1, LIN37, LIN52, LIN54, LIN7B, LIN7C, LIN9, LINC00158, LINC00200, LINC00240, LINC00339, LINC00355,
LINC00426, LINC00473, LINC00632, LINC00652, LINC00662, LINC00665, LINC00667, LINC00680, LINC00847, LINC00853, LINC00863, LINC00870, LINC00910, LINC00921, LINC00941, LINC01089, LINC01115, LINC01126, LINC01128, LINC01206, LINC01229, LINC01258, LINC01260, LINC01270, LINC01275,
LINC01278, LINC01280, LINC01347, LINC01348, LINC01409, LINC01431, LINC01465, LINC01531, LINC01547, LINC01569, LINC01572, LINC01589, LINC01607, LINC01609, LINC01619, LINC01635, LINC01721, LINC01775, LINC01919, LINC01960, LINC01962, LINC01970, LINC02166, LINC02202, LINC02227,
LINC02389, LINC02453, LINC02541, LINC02577, LINC02593, LINC02610, LINC02614, LINC02652, LINC02739, LINC02846, LINC02848, LINC02851, LINC02882, LINC02958, LINC02980, LINC02987, LINC03009, LINC03011, LINC03146, LINS1, LIPE, LIPT1, LIPT2, LIPT2-AS1, LITATS1,
LIX1L, LIX1L-AS1, LLGL1, LLPH, LLPH-DT, LMAN1, LMAN2, LMAN2L, LMBR1, LMBRD1, LMBRD2, LMF1, LMF2, LMLN, LMNA, LMNB1, LMNB1-DT, LMNB2, LMO3, LMTK2, LMTK3, LMX1B, LMX1B-DT, LNCATV, LNP1,
LNPEP, LOC100130612, LOC100288484, LOC100288637, LOC100289230, LOC100505942, LOC100506235, LOC100507250, LOC100996437, LOC100996660, LOC101927259, LOC101927572, LOC101927687, LOC101928053, LOC101928596, LOC101929308, LOC101929408, LOC101929566, LOC101929609, LOC102723701, LOC105369167, LOC105370532, LOC105370777, LOC105371083, LOC105371430,
LOC105371734, LOC105371773, LOC105372295, LOC105372430, LOC105372480, LOC105372738, LOC105373346, LOC105373496, LOC107984643, LOC122455340, LOC122526780, LOC124900275, LOC124900339, LOC124901355, LOC124901405, LOC124901582, LOC124902280, LOC124902453, LOC124902769, LOC124903031, LOC124903629, LOC124904154, LOC124904631, LOC124904695, LOC124904795,
LOC124904890, LOC124904917, LOC124905013, LOC124905170, LOC127814295, LOC646012, LOH12CR2, LONP1, LONP2, LOXL2, LPGAT1, LPGAT1-AS1, LPXN, LRCH4, LRFN4, LRGUK, LRIF1, LRIG2, LRIG2-DT, LRP10, LRP12, LRP4-AS1, LRPAP1, LRPPRC, LRR1,
LRRC14, LRRC24, LRRC27, LRRC28, LRRC37A3, LRRC37A5P, LRRC40, LRRC41, LRRC45, LRRC46, LRRC47, LRRC49, LRRC51, LRRC56, LRRC57, LRRC58, LRRC59, LRRC61, LRRC74B, LRRC8A, LRRC8B, LRRCC1, LRRFIP2, LRRIQ3, LRRK1,
LRRTM3, LRSAM1, LRWD1, LSG1, LSM1, LSM10, LSM11, LSM12, LSM14A, LSM14B, LSM2, LSM4, LSM5, LSM6, LSM7, LSR, LTA4H, LTAP1, LTBP1, LTBP3, LTBP4, LTN1, LTO1, LTV1, LUC7L,
LUC7L2, LUC7L3, LY6G5C, LYAR, LYPD5, LYPLA2, LYRM1, LYRM2, LYRM4, LYRM7, LYSET, LYSMD1, LYSMD2, LYSMD3, LYST, LZIC, LZTFL1, LZTR1, LZTS2, M6PR, MACC1, MACROD1, MACROH2A1, MAD1L1, MAD2L1BP,
MAD2L2, MADCAM1, MADD, MAEA, MAF1, MAFF, MAGEA12, MAGEF1, MAGOH, MAGOH-DT, MAGOHB, MAIP1, MAK16, MALAT1, MALSU1, MAML3, MAMSTR, MAN1A2, MAN1B1, MAN1B1-DT, MAN1C1, MAN2A2, MAN2C1, MANBA, MANBAL,
MANEAL, MANF, MAOA, MAP1A, MAP1LC3B, MAP1S, MAP2K1, MAP2K2, MAP2K5, MAP2K5-DT, MAP2K6, MAP2K7, MAP3K1, MAP3K10, MAP3K11, MAP3K12, MAP3K13, MAP3K3, MAP3K4, MAP3K5, MAP3K7, MAP3K9, MAP3K9-DT, MAP4K1, MAP7D1,
MAP9, MAPK14, MAPK1IP1L, MAPK7, MAPK8IP3, MAPKAP1, MAPKAPK3, MAPKAPK5, MAPKAPK5-AS1, MAPKBP1, MAPRE2, MARCHF5, MARCHF6, MARCHF6-DT, MARCHF7, MARCHF8, MARF1, MARK3, MARK4, MARS1, MAST4, MASTL, MAT2A, MATCAP1, MATCAP2,
MATR3, MAU2, MAVS, MAX, MAZ, MBD1, MBD2, MBD3, MBD3L1, MBD4, MBD5, MBD6, MBIP, MBLAC2, MBNL1, MBTD1, MBTPS1, MBTPS2, MCAT, MCCC1, MCEE, MCF2L2, MCFD2, MCL1, MCM10,
MCM3, MCM3AP, MCM4, MCM5, MCM6, MCM7, MCM8, MCM8-AS1, MCMBP, MCOLN1, MCRIP1, MCRIP2, MCRS1, MCTS1, MCTS2, MCUB, MCUR1, MDC1, MDH1, MDH1B, MDH2, MDM2, MDM4, MDN1, MDP1,
MDS2, MEA1, MEAF6, MECR, MED1, MED10, MED11, MED13, MED14, MED15, MED16, MED17, MED18, MED19, MED20, MED22, MED23, MED24, MED25, MED26, MED27, MED28, MED28-DT, MED29, MED30,
MED31, MED4, MED6, MED7, MED8, MED9, MEF2A, MEG3, MEGF8, MEIS1, MELK, MELTF-AS1, MEMO1, MEN1, MEOX1, MEPCE, MESD, METAP1, METAP1D, METAP2, Metazoa_SRP, METTL1, METTL13, METTL14, METTL14-DT,
METTL15, METTL16, METTL17, METTL18, METTL23, METTL25, METTL25B, METTL26, METTL2A, METTL2B, METTL3, METTL4, METTL5, METTL6, METTL8, METTL9, MEX3A, MEX3B, MEX3C, MFAP1, MFAP3, MFF, MFF-DT, MFN1, MFN2,
MFSD1, MFSD11, MFSD12, MGA, MGAT2, MGLL, MGME1, MGRN1, MGST3, MHENCR, MIA2, MIA2-AS1, MIA3, MIAT, MIATNB, MIB2, MICAL3, MICALL1, MICALL2, MICB, MICOS13, MICU1, MIDN, MIEF1, MIER1,
MIER2, MIF, MIF4GD, MIF4GD-DT, MIGA1, MIMS1, MINCR, MINDY1, MINDY3, MINK1, MINPP1, MIPEP, MIPEPP3, MIR1245B, MIR125A, MIR1282, MIR1289-1, MIR1294, MIR1302-3, MIR142HG, MIR145, MIR1538, MIR191, MIR193BHG, MIR210,
MIR210HG, MIR22HG, MIR3124, MIR3137, MIR3147, MIR3147HG, MIR3160-1, MIR3181, MIR3187, MIR3188, MIR3190, MIR320A, MIR3681HG, MIR3913-1, MIR3928, MIR422A, MIR4425, MIR4449, MIR4453HG, MIR4470, MIR4479, MIR4482, MIR4512, MIR4515, MIR4519,
MIR4522, MIR4527, MIR4531, MIR4638, MIR4664, MIR4727, MIR4734, MIR4754, MIR4757, MIR4795, MIR4999, MIR5087, MIR5091, MIR5188, MIR5194, MIR548AL, MIR567, MIR5689HG, MIR638, MIR6728, MIR6781, MIR6790, MIR6797, MIR6821, MIR6853,
MIR7-3HG, MIR762HG, MIR7977, MIR921, MIRLET7I, MIRLET7IHG, MIS12, MIS18A, MIS18BP1, MISFA, MITD1, MITF, MIX23, MKKS, MKNK2, MKRN1, MKRN2, MKRN3, MKS1, MKX, MLEC, MLF2, MLH1, MLLT1, MLLT10,
MLST8, MLX, MLXIP, MMAB, MMACHC, MMADHC, MMS19, MMS22L, MMUT, MNAT1, MND1, MNS1, MNT, MOAP1, MOB3A, MOB4, MOBP, MOCS1, MOCS3, MOGS, MON1A, MON1B, MON2, MORC2, MORF4L1,
MORN1, MORN2, MORN4, MORN5, MOSMO, MOSPD1, MOSPD2, MOSPD3, MPC1, MPC2, MPDU1, MPDU1-AS1, MPHOSPH10, MPHOSPH8, MPI, MPLKIP, MPND, MPPE1, MPST, MPV17, MPV17L2, MRFAP1, MRFAP1L1, MRM2, MRM3,
MRNIP, MRNIP-DT, MROH1, MROH8, MRPL1, MRPL10, MRPL11, MRPL12, MRPL13, MRPL15, MRPL16, MRPL18, MRPL19, MRPL2, MRPL20, MRPL20-AS1, MRPL21, MRPL24, MRPL27, MRPL28, MRPL3, MRPL30, MRPL32, MRPL33, MRPL34,
MRPL35, MRPL36, MRPL37, MRPL38, MRPL39, MRPL4, MRPL40, MRPL42, MRPL43, MRPL44, MRPL46, MRPL47, MRPL48, MRPL49, MRPL50, MRPL51, MRPL52, MRPL53, MRPL54, MRPL55, MRPL57, MRPL58, MRPL9, MRPS10, MRPS11,
MRPS12, MRPS14, MRPS15, MRPS16, MRPS17, MRPS18A, MRPS18B, MRPS18C, MRPS2, MRPS21, MRPS22, MRPS23, MRPS24, MRPS25, MRPS26, MRPS27, MRPS28, MRPS30, MRPS30-DT, MRPS31, MRPS31P5, MRPS33, MRPS34, MRPS35, MRPS5,
MRPS7, MRRF, MRS2, MRTFA, MRTO4, MS4A1, MS4A6A, MSANTD2, MSANTD2-AS1, MSANTD4, MSC, MSH2, MSH3, MSH5, MSH5-SAPCD1, MSL1, MSL2, MSL3, MSL3P1, MSRB1, MST1, MSTO1, MT2A, MTBP, MTCH1,
MTCH2, MTCO3P12, MTCYBP28, MTERF1, MTERF3, MTERF4, MTF1, MTF2, MTFR1L, MTFR2, MTG1, MTG2, MTHFD1, MTHFD2L, MTHFR, MTHFSD, MTIF2, MTIF3, MTLN, MTM1, MTMR10, MTMR12, MTMR14, MTMR2, MTMR3,
MTMR4, MTMR8, MTMR9, MTNAP1, MTND6P4, MTO1, MTOR, MTPAP, MTPN, MTR, MTRES1, MTREX, MTRF1, MTRF1L, MTRR, MTSS2, MTTP, MTX1, MTX2, MTX3, MUC1, MUC12-AS1, MUC19, MUCL1, MUL1,
MUS81, MUTYH, MVB12A, MVD, MVK, MXD3, MXI1, MYADM, MYBL1, MYC, MYCBP, MYCBP2, MYCBPAP, MYDGF, MYG1, MYH10, MYH9, MYH9-DT, MYL11, MYL12-AS1, MYL12A, MYL12B, MYL5, MYL6, MYL6B,
MYL6B-AS1, MYLIP, MYO15B, MYO19, MYO1C, MYO1E, MYO3B, MYO7B, MYO9B, MYORG, MYSM1, MZF1, MZT2A, MZT2B, N4BP1, N4BP2L2, N4BP3, NAA15, NAA20, NAA35, NAA38, NAA40, NAA50, NAA60, NAA80,
NAALAD2, NAB1, NABP2, NACA, NACC1, NADK, NAF1, NAGK, NAGLU, NAGPA, NAIF1, NAMPT, NAMPT-AS1, NANP, NAP1L1, NAP1L4, NAPA, NAPB, NAPEPLD, NAPG, NAPRT, NARS1, NAT1, NAT10, NAT14,
NAT9, NAV2, NAXD, NBAS, NBN, NBPF1, NBPF25P, NBPF3, NBR1, NBR2, NCAPD2, NCAPG2, NCAPH, NCAPH2, NCBP1, NCBP2, NCBP2AS2, NCBP3, NCDN, NCKAP1, NCKAP1L, NCLN, NCOA2, NCOA3, NCOA4,
NCOA5, NCOR1, NCSTN, NDC1, NDC80, NDE1, NDEL1, NDFIP2, NDFIP2-AS1, NDOR1, NDRG1, NDRG3, NDRG4, NDST2, NDUFA10, NDUFA11, NDUFA12, NDUFA13, NDUFA2, NDUFA3, NDUFA5, NDUFA7, NDUFA8, NDUFA9, NDUFAB1,
NDUFAF1, NDUFAF2, NDUFAF3, NDUFAF5, NDUFAF6, NDUFAF7, NDUFAF8, NDUFB1, NDUFB10, NDUFB2, NDUFB3, NDUFB5, NDUFB6, NDUFB7, NDUFB8, NDUFB9, NDUFC1, NDUFC2, NDUFC2-KCTD14, NDUFS1, NDUFS2, NDUFS3, NDUFS4, NDUFS5, NDUFS6,
NDUFS7, NDUFS8, NDUFV1, NDUFV1-DT, NDUFV2, NDUFV2-AS1, NDUFV3, NEAT1, NECAB3, NECAP1, NECAP2, NEDD1, NEDD8, NEDD8-MDP1, NEDD9, NEIL1, NEK1, NEK10, NEK11, NEK2, NEK2-DT, NEK4, NEK9, NELFA, NELFB,
NELFE, NEMF, NENF, NEPRO-AS1, NEU3, NEURL2, NEURL3, NEURL4, NFAT5, NFATC2IP, NFATC3, NFE2, NFE2L1, NFE2L2, NFKB2, NFKBIB, NFKBIL1, NFS1, NFU1, NFX1, NFXL1, NFYA, NFYC, NGDN, NGLY1,
NGRN, NHLRC2, NHLRC3, NHP2, NHS, NIBAN1, NIBAN3, NICN1, NID1, NIF3L1, NIFK, NIFK-AS1, NIP7, NIPA2, NIPBL, NIPSNAP2, NIPSNAP3B, NIT1, NKAIN4, NKAP, NKAPD1, NKAPP1, NKIRAS1, NKIRAS2, NKRF,
NKTR, NLE1, NLGN2, NLK, NLN, NLRP6, NME1, NME1-NME2, NME4, NME6, NME7, NMNAT1, NMRAL1, NMT1, NMT2, NNMT, NOA1, NOAZFP, NOB1, NOC2L, NOC3L, NOC4L, NOCT, NOL10, NOL11,
NOL12, NOL3, NOL6, NOL7, NOL8, NOL9, NOLC1, NOM1, NOP10, NOP14, NOP16, NOP2, NOP53, NOP56, NOP58, NOP9, NORAD, NOS3, NOSIP, NOXA1, NOXO1, NPAS2, NPC1, NPC2, NPHP1,
NPHP3, NPHP3-ACAD11, NPHS1, NPIPB2, NPL, NPLOC4, NPM3, NPRL2, NPRL3, NPTN, NPW, NQO1, NQO1-DT, NR1D1, NR1D2, NR1H2, NR1H3, NR2C1, NR2C2AP, NR3C1, NR3C2, NR4A1, NR5A1, NR6A1, NRAV,
NRBF2, NRBP1, NRDC, NRDE2, NRF1, NRGN, NRIP1, NRL, NRSN2, NRXN2, NSA2, NSD1, NSD3, NSDHL, NSFL1C, NSL1, NSMAF, NSMCE1, NSMCE1-DT, NSMCE2, NSMCE4A, NSMF, NSRP1, NSUN2, NSUN4,
NSUN5, NSUN6, NT5C, NT5C3A, NTAN1, NTHL1, NTMT1, NTN4, NTPCR, NUB1, NUBP1, NUBP2, NUBPL, NUCB1, NUCB1-AS1, NUCKS1, NUCLEOLIN, NUDC, NUDCD1, NUDCD3, NUDT1, NUDT12, NUDT13, NUDT17, NUDT21,
NUDT3, NUDT5, NUDT6, NUDT8, NUDT9, NUF2, NUFIP1, NUFIP2, NUMA1, NUP107, NUP133, NUP153, NUP155, NUP160, NUP205, NUP214, NUP35, NUP37, NUP42, NUP54, NUP58, NUP62, NUP85, NUP88, NUP93,
NUP93-DT, NUS1, NUTF2, NUTM1, NUTM2A-AS1, NUTM2B-AS1, NVL, NXF1, NXNL2, NXT1, NXT2, OARD1, OAS2, OAZ1, OAZ2, OAZ3, OBI1, OCIAD1, OCRL, ODAD1, ODAD3, ODAD4, ODF1, ODR4, OFD1,
OGA, OGDH, OGFOD1, OGFOD2, OGFOD3, OGT, OLMALINC, OMA1, OPA1, OPHN1, OR10H5, OR1H1P, OR51F5P, OR7E18P, ORC1, ORC3, ORC4, ORC5, ORC6, ORMDL1, ORMDL2, ORMDL3, OS9, OSBPL11, OSBPL8,
OSBPL9, OSCAR, OSCP1, OSER1, OSER1-DT, OSGEP, OSGEPL1, OSGEPL1-AS1, OSMR, OST4, OTUB1, OTUD1, OTUD3, OTUD4, OTUD5, OTUD6B, OTUD6B-AS1, OTUD7B, OTX1, OTX2, OTX2P2, OVCA2, OXA1L, OXA1L-DT, OXCT1,
OXLD1, OXNAD1, OXR1, OXSM, OXSR1, P2RX4, P2RX6, P4HB, PA2G4, PAAF1, PABIR1, PABPC1, PABPC4, PABPN1, PACC1, PACRG, PACRGL, PACSIN2, PAF1, PAFAH1B2, PAFAH1B3, PAFAH2, PAGR1, PAICS, PAIP1,
PAIP2B, PAK1, PAK1IP1, PAK2, PAK4, PALB2, PAM, PAM16, PAN2, PAN3, PANK1, PANK2, PANK3, PANK4, PANO1, PAPOLA, PAPSS1, PAQR3, PARAIL, PARD3, PARD6A, PARD6B, PARG, PARGP1, PARK7,
PARL, PARN, PARP1, PARP11, PARP16, PARP2, PARP3, PARP6, PARPBP, PARS2, PASK, PATL1, PATL1-DT, PATZ1, PAWRP1, PAXBP1, PAXBP1-AS1, PAXIP1, PAXIP1-DT, PBK, PBRM1, PBX1, PBX2, PC, PCBD2,
PCBP1, PCBP1-AS1, PCBP2, PCED1A, PCF11, PCGF3, PCGF3-AS1, PCGF5, PCGF6, PCID2, PCIF1, PCLAF, PCLO, PCM1, PCNA, PCNP, PCNT, PCNX3, PCNX4, PCNX4-DT, PCSK4, PCSK6, PCSK6-AS1, PCSK7, PCSK9,
PCTP, PCYT1A, PDAP1, PDCD10, PDCD11, PDCD2, PDCD2L, PDCD4, PDCD5, PDCD6, PDCD6IP, PDCD7, PDCL, PDCL3, PDE4B, PDE4D, PDE4DIP, PDE6B, PDE6D, PDE7A, PDE8A, PDF, PDHA1, PDHX, PDIA4,
PDIA5, PDIA6, PDIK1L, PDK2, PDLIM5, PDLIM7, PDPK1, PDPR, PDPR2P, PDS5B, PDSS1, PDSS2, PDXDC1, PDXDC2P, PDXDC2P-NPIPB14P, PDXK, PDXP, PDXP-DT, PDZD11, PEAK1, PEF1, PEG10, PELI1, PELP1, PELP1-DT,
PEMT, PEPD, PER1, PER2, PES1, PET100, PET117, PEX1, PEX10, PEX11B, PEX12, PEX13, PEX14, PEX16, PEX19, PEX2, PEX26, PEX3, PEX39, PEX5, PEX6, PEX7, PFAS, PFDN1, PFDN2,
PFDN4, PFDN5, PFDN6, PFKFB2, PFKFB3, PFKFB3-AS1, PFKM, PFKP, PFN1, PFN2, PGAM1, PGAM5, PGAP3, PGAP4, PGAP6, PGBD4, PGCKA1, PGD, PGGT1B, PGK1, PGLS, PGLS-DT, PGM2, PGM2L1, PGP,
PGS1, PHACTR4, PHAF1, PHAX, PHB1, PHB2, PHC2, PHF12, PHF13, PHF14, PHF20L1, PHF21A, PHF23, PHF3, PHF5A, PHF6, PHF7, PHF8, PHIP, PHKA2, PHKB, PHKG2, PHLDA1, PHLDB2, PHLPP1,
PHOSPHO2, PHPT1, PHRF1, PHTF2, PI4KA, PIAS1, PIAS4, PIBF1, PICK1, PIDD1, PIERCE1, PIERCE2, PIF1, PIGB, PIGBOS1, PIGC, PIGF, PIGG, PIGK, PIGL, PIGM, PIGN, PIGO, PIGQ, PIGS,
PIGT, PIGU, PIGV, PIGW, PIGX, PIH1D1, PIH1D2, PIK3C2B, PIK3C3, PIK3CA, PIK3CA-DT, PIK3R2, PIK3R3, PIK3R4, PIKFYVE, PIM1, PIN1, PIN1-DT, PIN4, PINLYP, PINX1, PIP4K2B, PIP4P1, PIP5K1A, PIPOX,
PISD, PITHD1, PITPNA-AS1, PITPNC1, PITPNM1, PJA2, PJVK, PKD1L2, PKIA, PKIG, PKM, PKN1, PKN2, PKN3, PKNOX1, PKP3, PLA1A, PLA2G15, PLA2G6, PLAA, PLAC8, PLAGL2, PLAU, PLCB3, PLCB4,
PLCXD1, PLD3, PLEC, PLEK, PLEKHA1, PLEKHA4, PLEKHA8, PLEKHB1, PLEKHB2, PLEKHG2, PLEKHG4, PLEKHG5, PLEKHH3, PLEKHJ1, PLEKHM1, PLEKHM3, PLGRKT, PLK1, PLK2, PLK3, PLK4, PLOD2, PLOD3, PLPBP, PLPP5,
PLPP6, PLPP7, PLRG1, PLS1, PLXDC1, PLXNA3, PLXNB1, PLXNC1, PM20D2, PMAIP1, PMEL, PMEPA1, PMF1, PMF1-BGLAP, PMM1, PMPCA, PMPCB, PMS1, PMS2CL, PMS2P3, PMS2P4, PMVK, PNISR, PNKD, PNKP,
PNMA8A, PNN, PNO1, PNPLA4, PNPLA6, PNPLA8, PNPO, PNPT1, POC1A, POC1B-GALNT4, POC5, POFUT1, POFUT2, POGK, POGLUT1, POGLUT2, POGZ, POLA1, POLA2, POLB, POLD1, POLD3, POLDIP2, POLDIP3, POLE
